# Asphyxia

Organism: Mus musculus
Source: Rat Genome Database disease ontology annotations
Evidence codes: IEP expression pattern; ISO sequence orthology

A pathological condition caused by lack of oxygen, manifested in impending or actual cessation of life.

Genes annotated directly (4):
- Hif1a (hypoxia inducible factor 1, alpha subunit): ISO PMID:17285858
- Ift80 (intraflagellar transport 80): ISO from CTD PMID:17468754
- Jun (Jun proto-oncogene, AP-1 transcription factor subunit): IEP PMID:18620825
- Sox4 (SRY (sex determining region Y)-box 4): ISO PMID:12011571

Further genes annotated to more specific terms (21):
- Cat (catalase)
- Cers1 (ceramide synthase 1)
- Cert1 (ceramide transporter 1)
- Col1a1 (collagen, type I, alpha 1)
- Ercc2 (excision repair cross-complementing rodent repair deficiency, complementation group 2)
- Ercc3 (excision repair cross-complementing rodent repair deficiency, complementation group 3)
- Gpx3 (glutathione peroxidase 3)
- Gstm1 (glutathione S-transferase, mu 1)
- Gstt1 (glutathione S-transferase, theta 1)
- Hnrnpk (heterogeneous nuclear ribonucleoprotein K)
- Htra2 (HtrA serine peptidase 2)
- Map2 (microtubule-associated protein 2)
- Osbp (oxysterol binding protein)
- Pdia3 (protein disulfide isomerase associated 3)
- Psen1 (presenilin 1)
- Psen2 (presenilin 2)
- Ptgs2 (prostaglandin-endoperoxide synthase 2)
- S100b (S100 protein, beta polypeptide, neural)
- Sod1 (superoxide dismutase 1, soluble)
- Sod2 (superoxide dismutase 2, mitochondrial)
- Xrcc1 (X-ray repair complementing 1)

Identifier: DOID:9001041
Synonyms: Asphyxias; Suffocation; Suffocations
Parent terms: is a Death; is a Wounds and Injuries
Child terms with annotated genes: asphyxia neonatorum (21)
